# termination of RNA polymerase III transcription

Organism: Homo sapiens
Source: Gene Ontology annotations
Aspect: biological process
Evidence codes: IDA direct assay; IEA electronic annotation

A transcription termination process that completes the production of a primary RNA polymerase II transcript. RNA polymerase III has an intrinsic ability to terminate transcription upon incorporation of at least 4 contiguous U residues.

Genes annotated directly (17):
- CRCP (CGRP receptor component): involved in, IDA PMID:33558764
- POLR1C (RNA polymerase I and III subunit C): involved in, IDA PMID:33558764
- POLR1D (RNA polymerase I and III subunit D): involved in, IDA PMID:33558764
- POLR2E (RNA polymerase II, I and III subunit E): involved in, IDA PMID:33558764
- POLR2F (RNA polymerase II, I and III subunit F): involved in, IDA PMID:33558764
- POLR2H (RNA polymerase II, I and III subunit H): involved in, IDA PMID:33558764
- POLR2K (RNA polymerase II, I and III subunit K): involved in, IDA PMID:33558764
- POLR2L (RNA polymerase II, I and III subunit L): involved in, IDA PMID:33558764
- POLR3A (RNA polymerase III subunit A): involved in, IDA PMID:33558764
- POLR3B (RNA polymerase III subunit B): involved in, IDA PMID:33558764; IEA
- POLR3C (RNA polymerase III subunit C): involved in, IDA PMID:33558764
- POLR3D (RNA polymerase III subunit D): involved in, IDA PMID:33558764
- POLR3E (RNA polymerase III subunit E): involved in, IDA PMID:33558764
- POLR3F (RNA polymerase III subunit F): involved in, IDA PMID:33558764; IEA
- POLR3G (RNA polymerase III subunit G): involved in, IDA PMID:33558764
- POLR3H (RNA polymerase III subunit H): involved in, IDA PMID:33558764
- POLR3K (RNA polymerase III subunit K): involved in, IDA PMID:33558764; IEA

Complexes and other annotated entities (1):
- DNA-directed RNA polymerase III complex, POLR3G variant: involved in, IDA PMID:33558764; IDA PMID:34675218

Identifier: GO:0006386
Synonyms: RNA polymerase III transcription termination; transcription termination from Pol III promoter; transcription termination from RNA polymerase III promoter
Parent terms: is a DNA-templated transcription termination; part of transcription by RNA polymerase III
